Transcription factor: E2F2 (E2F transcription factor 2)
Species: Homo sapiens
Database: DoRothEA
Confidence scale: A (highest, curated) to E (lowest, predicted from motifs or co-expression)

Confidence A, positive mode of regulation (14):
- ASF1B (anti-silencing function 1B histone chaperone)
- CDC6 (cell division cycle 6)
- CDCA4 (cell division cycle associated 4)
- CDCA7 (cell division cycle associated 7)
- CDT1 (chromatin licensing and DNA replication factor 1)
- E2F1 (E2F transcription factor 1)
- MAP3K5 (mitogen-activated protein kinase kinase kinase 5)
- MCM10 (minichromosome maintenance 10 replication initiation factor)
- MCM5 (minichromosome maintenance complex component 5)
- MCM6 (minichromosome maintenance complex component 6)
- MCM7 (minichromosome maintenance complex component 7)
- MYCN (MYCN proto-oncogene, bHLH transcription factor)
- PLK1 (polo like kinase 1)
- PLK4 (polo like kinase 4)
